Organism: Homo sapiens
Source: miEAA, GO Annotations indirect mature

microRNAs (293):
hsa-let-7a-5p, hsa-let-7b-5p, hsa-let-7c-5p, hsa-let-7d-5p, hsa-let-7e-5p, hsa-let-7f-5p, hsa-let-7g-5p, hsa-let-7i-5p, hsa-miR-1-3p, hsa-miR-103a-3p, hsa-miR-106a-5p, hsa-miR-106b-5p, hsa-miR-122-5p, hsa-miR-1224-5p, hsa-miR-1229-3p, hsa-miR-122b-5p, hsa-miR-124-3p, hsa-miR-1248, hsa-miR-125b-2-3p, hsa-miR-1273h-5p, hsa-miR-128-1-5p, hsa-miR-128-2-5p, hsa-miR-1299, hsa-miR-1301-3p, hsa-miR-1304-3p,
hsa-miR-1307-3p, hsa-miR-130a-3p, hsa-miR-130b-3p, hsa-miR-130b-5p, hsa-miR-1321, hsa-miR-138-2-3p, hsa-miR-141-3p, hsa-miR-143-5p, hsa-miR-148b-3p, hsa-miR-150-5p, hsa-miR-155-5p, hsa-miR-15a-5p, hsa-miR-15b-5p, hsa-miR-16-2-3p, hsa-miR-16-5p, hsa-miR-17-3p, hsa-miR-17-5p, hsa-miR-1827, hsa-miR-183-3p, hsa-miR-186-3p, hsa-miR-195-3p, hsa-miR-195-5p, hsa-miR-200a-3p, hsa-miR-202-3p, hsa-miR-205-3p,
hsa-miR-206, hsa-miR-20a-5p, hsa-miR-20b-5p, hsa-miR-214-3p, hsa-miR-214-5p, hsa-miR-219b-3p, hsa-miR-22-3p, hsa-miR-2276-3p, hsa-miR-24-3p, hsa-miR-25-3p, hsa-miR-25-5p, hsa-miR-26b-5p, hsa-miR-2861, hsa-miR-301a-3p, hsa-miR-301b-3p, hsa-miR-302a-3p, hsa-miR-302b-3p, hsa-miR-302c-3p, hsa-miR-302d-3p, hsa-miR-302e, hsa-miR-302f, hsa-miR-3065-3p, hsa-miR-30b-3p, hsa-miR-30c-1-3p, hsa-miR-30c-2-3p,
hsa-miR-3116, hsa-miR-3120-3p, hsa-miR-3130-3p, hsa-miR-3135b, hsa-miR-3145-5p, hsa-miR-3158-3p, hsa-miR-3173-3p, hsa-miR-3178, hsa-miR-3182, hsa-miR-3185, hsa-miR-3189-3p, hsa-miR-3191-5p, hsa-miR-3201, hsa-miR-320a-3p, hsa-miR-324-3p, hsa-miR-335-5p, hsa-miR-33a-5p, hsa-miR-33b-5p, hsa-miR-342-3p, hsa-miR-34a-5p, hsa-miR-3612, hsa-miR-3613-3p, hsa-miR-3616-5p, hsa-miR-3652, hsa-miR-365a-3p,
hsa-miR-365b-3p, hsa-miR-3664-3p, hsa-miR-3664-5p, hsa-miR-3666, hsa-miR-3668, hsa-miR-3674, hsa-miR-3689a-3p, hsa-miR-3689b-3p, hsa-miR-3689c, hsa-miR-3714, hsa-miR-372-3p, hsa-miR-373-3p, hsa-miR-374a-5p, hsa-miR-374b-5p, hsa-miR-375-3p, hsa-miR-378a-3p, hsa-miR-3927-3p, hsa-miR-3929, hsa-miR-412-3p, hsa-miR-4252, hsa-miR-4270, hsa-miR-4282, hsa-miR-4284, hsa-miR-4295, hsa-miR-4297,
hsa-miR-4428, hsa-miR-4430, hsa-miR-4433a-3p, hsa-miR-4441, hsa-miR-4446-3p, hsa-miR-4449, hsa-miR-4453, hsa-miR-4457, hsa-miR-4458, hsa-miR-4466, hsa-miR-4473, hsa-miR-4478, hsa-miR-4480, hsa-miR-4484, hsa-miR-4500, hsa-miR-4505, hsa-miR-4538, hsa-miR-454-3p, hsa-miR-455-3p, hsa-miR-4635, hsa-miR-4638-5p, hsa-miR-4650-3p, hsa-miR-4671-3p, hsa-miR-4675, hsa-miR-4695-5p,
hsa-miR-4708-3p, hsa-miR-4722-5p, hsa-miR-4731-5p, hsa-miR-4739, hsa-miR-4741, hsa-miR-4743-3p, hsa-miR-4751, hsa-miR-4756-5p, hsa-miR-4763-5p, hsa-miR-4768-3p, hsa-miR-4768-5p, hsa-miR-4778-3p, hsa-miR-4778-5p, hsa-miR-4782-5p, hsa-miR-4787-5p, hsa-miR-484, hsa-miR-485-5p, hsa-miR-486-5p, hsa-miR-495-3p, hsa-miR-5004-5p, hsa-miR-5007-5p, hsa-miR-504-3p, hsa-miR-505-5p, hsa-miR-508-5p, hsa-miR-5088-5p,
hsa-miR-5089-5p, hsa-miR-510-5p, hsa-miR-512-3p, hsa-miR-512-5p, hsa-miR-513b-5p, hsa-miR-516b-5p, hsa-miR-5186, hsa-miR-5192, hsa-miR-519a-3p, hsa-miR-519b-3p, hsa-miR-519c-3p, hsa-miR-519d-3p, hsa-miR-520a-3p, hsa-miR-520b-3p, hsa-miR-520c-3p, hsa-miR-520d-3p, hsa-miR-520e-3p, hsa-miR-520g-3p, hsa-miR-520h, hsa-miR-526b-3p, hsa-miR-532-5p, hsa-miR-539-5p, hsa-miR-548ae-3p, hsa-miR-548ag, hsa-miR-548ah-3p,
hsa-miR-548ai, hsa-miR-548aj-3p, hsa-miR-548am-3p, hsa-miR-548an, hsa-miR-548aq-3p, hsa-miR-548b-3p, hsa-miR-548ba, hsa-miR-548j-3p, hsa-miR-548m, hsa-miR-548q, hsa-miR-548x-3p, hsa-miR-5579-3p, hsa-miR-5581-5p, hsa-miR-5582-3p, hsa-miR-5588-3p, hsa-miR-5589-5p, hsa-miR-5684, hsa-miR-5688, hsa-miR-5690, hsa-miR-5693, hsa-miR-5698, hsa-miR-570-5p, hsa-miR-5706, hsa-miR-573, hsa-miR-5787,
hsa-miR-607, hsa-miR-6128, hsa-miR-613, hsa-miR-618, hsa-miR-619-5p, hsa-miR-6499-3p, hsa-miR-6499-5p, hsa-miR-650, hsa-miR-6506-5p, hsa-miR-6514-3p, hsa-miR-658, hsa-miR-661, hsa-miR-665, hsa-miR-6728-3p, hsa-miR-6731-5p, hsa-miR-6740-3p, hsa-miR-6741-3p, hsa-miR-6746-5p, hsa-miR-675-5p, hsa-miR-6753-5p, hsa-miR-6754-3p, hsa-miR-6754-5p, hsa-miR-6768-3p, hsa-miR-6771-5p, hsa-miR-6778-3p,
hsa-miR-6779-5p, hsa-miR-6780a-3p, hsa-miR-6780a-5p, hsa-miR-6781-5p, hsa-miR-6788-5p, hsa-miR-6789-3p, hsa-miR-6808-5p, hsa-miR-6809-3p, hsa-miR-6809-5p, hsa-miR-6811-3p, hsa-miR-6813-3p, hsa-miR-6814-5p, hsa-miR-6817-3p, hsa-miR-6831-5p, hsa-miR-6833-3p, hsa-miR-6837-3p, hsa-miR-6845-3p, hsa-miR-6847-3p, hsa-miR-6873-3p, hsa-miR-6875-3p, hsa-miR-6878-5p, hsa-miR-6881-3p, hsa-miR-6884-5p, hsa-miR-6890-3p, hsa-miR-6891-5p,
hsa-miR-6893-5p, hsa-miR-6894-3p, hsa-miR-7-5p, hsa-miR-7110-3p, hsa-miR-7111-3p, hsa-miR-7113-5p, hsa-miR-7844-5p, hsa-miR-7977, hsa-miR-8085, hsa-miR-875-3p, hsa-miR-877-3p, hsa-miR-887-5p, hsa-miR-92a-3p, hsa-miR-93-5p, hsa-miR-939-3p, hsa-miR-940, hsa-miR-942-5p, hsa-miR-98-5p

microRNA set: specific granule (GO:0042581)
